Structure: uterine pi cell
Species: Caenorhabditis elegans
Database: WormBase anatomy annotations
Description: any of six ventral uterine intermediate precursor cells that are adjacent to the anchor cell and whose progeny are fated to become uv1 and utse cells.
Identifier: WBbt:0007813
Parent terms: is a blast cell
Child terms with annotated genes: uterine pi cell (5L) (1)

Genes expressed here (5):
- madd-2 (E3 ubiquitin-protein ligase TRIM9): WBPaper00041779
- fos-1 (Transcription factor fos-1): WBPaper00031111
- nhr-67 (Nuclear hormone receptor family member nhr-67): partial, WBPaper00039839
- egl-13 (HMG box domain-containing protein;Transcription factor egl-13): WBPaper00006163
- lin-11 (Protein lin-11): WBPaper00032298

Further genes annotated to more specific terms (1):
- lin-12 (lin-12/Notch intracellular domain)
